Organism: Homo sapiens
Source: miEAA, NPInter mature

microRNAs (14):
- hsa-miR-103a-2-5p
- hsa-miR-15b-5p
- hsa-miR-16-1-3p
- hsa-miR-195-3p
- hsa-miR-28-3p
- hsa-miR-3167
- hsa-miR-335-3p
- hsa-miR-424-5p
- hsa-miR-488-3p
- hsa-miR-497-3p
- hsa-miR-503-3p
- hsa-miR-532-3p
- hsa-miR-6835-3p
- hsa-miR-876-5p

microRNA set: NDUFA6-AS1
